Organism: Arabidopsis thaliana
Source: Gene Ontology annotations
Aspect: biological process
Evidence codes: IGI genetic interaction

Genes annotated directly (4):
- AT2G23950 (Leucine-rich repeat protein kinase family protein): acts upstream of or within, IGI with NIK3, SARK, AT5G45780 PMID:29581511
- AT5G45780 (Leucine-rich repeat protein kinase family protein): acts upstream of or within, IGI with NIK3, AT2G23950, SARK PMID:29581511
- NIK3 (NSP-interacting kinase 3): acts upstream of or within, IGI with AT2G23950, SARK, AT5G45780 PMID:29581511
- SARK (Leucine-rich repeat protein kinase family protein): acts upstream of or within, IGI with NIK3, AT2G23950, AT5G45780 PMID:29581511

GO term: homeostasis of number of meristem cells
Any biological process involved in the maintenance of the steady-state number of cells within a population of cells in the meristem.
Identifier: GO:0007639
Parent terms: is a regulation of meristem growth; is a homeostasis of number of cells within a tissue
